microRNA set: androgen receptor binding
Species: Homo sapiens
Database: miEAA, miRPathDB GO Molecular function mature

microRNAs (7):
- hsa-miR-149-5p
- hsa-miR-181a-5p
- hsa-miR-203a-3p
- hsa-miR-21-5p
- hsa-miR-222-3p
- hsa-miR-23b-3p
- hsa-miR-342-5p
